Organism: Bos taurus
Source: Gene Ontology annotations
Aspect: biological process
Evidence codes: ISS sequence or structural similarity

Genes annotated directly (1):
- MYLK (myosin light chain kinase): involved in, ISS

GO term: positive regulation of vascular associated smooth muscle contraction
Any process that activates or increases the frequency, rate or extent of vascular smooth muscle contraction.
Identifier: GO:1904695
Synonyms: positive regulation of vascular smooth muscle contraction; up regulation of vascular smooth muscle contraction; up-regulation of vascular smooth muscle contraction; upregulation of vascular smooth muscle contraction
Parent terms: is a regulation of vascular associated smooth muscle contraction; is a positive regulation of vasoconstriction; is a positive regulation of smooth muscle contraction
Regulates: positively regulates vascular associated smooth muscle contraction
